dendritic spine cytoplasm
Homo sapiens, Gene Ontology annotations

The region of the neuronal cytoplasm located in dendritic spines.

Identifier: GO:0061846
Parent terms: is a dendrite cytoplasm; part of dendritic spine
Aspect: cellular component
Evidence codes: IEA electronic annotation

Genes annotated directly (1):
- BAIAP2 (BAR/IMD domain containing adaptor protein 2): located in, IEA
